Organism: Danio rerio
Source: ZFIN single-gene phenotypes, by affected structure or process
Aspect: biological process

Genes whose perturbation gives this phenotype (1):
- ruvbl2 (RuvB-like AAA ATPase 2): (decreased occurrence) ruvbl2<hi2394Tg/hi2394Tg> ZDB-PUB-130726-12

Phenotype: outer dynein arm assembly
The aggregation, arrangement and bonding together of a set of components to form an axonemal dynein outer arm, an outer arm structure present on the outer doublet microtubules of ciliary and flagellar axonemes.
Identifier: GO:0036158
Synonyms: ODA assembly
Parent terms: is a axonemal dynein complex assembly
